Transcription factor: ZNF286A (zinc finger protein 286A)
Species: Homo sapiens
Database: ChEA3, Enrichr query co-occurrence library
Content: the 300 genes that most often appear with the factor in gene lists submitted for enrichment analysis

Co-occurring genes (297):
EGR1, POLR1B, NCOA3, AURKB, SOX4, ZNF286B, PDPK1, PTBP2, PXDN, CDK6, BCLAF1, CHEK2, FZD9, BHLHE40, CELSR1, SERPINB8, FEM1C, LRIG1, COLEC11, PHLDA1, SLC38A1, POPDC1, GNPDA1, LCOR, DST,
CHD6, PCDHB16, CCND2, LPP, NIBAN1, GATD3, ZNF608, FN1, ZNF260, FNBP1L, POLR1G, G2E3, SRCAP, SOX11, CCN2, CITED2, BRWD1, PTP4A3, THBS1, HOOK2, PKN1, FGFR1, DPYSL2, FOS, WDHD1,
TGIF1, SLC22A5, TIA1, GJD3, DDR2, IGF2BP3, CDC25A, MTMR9, PSAT1, DAPK1, EPRS1, JUN, SLC7A11, TRAF3, NREP, POU2F1, SKIL, NASP, ID3, SINHCAF, SMARCC1, DDIT4, HNRNPU, ARID5B, DDX21,
BAZ2B, DUSP6, FANCA, DHX36, MSH6, PRKCSH, PSD3, E2F5, NAV2, MKI67, PLK2, MYC, MDM4, CCND1, ENC1, SACS, ABCB1, SPAST, MATR3, ZNF184, NOP58, KIF5C, MBNL1, PHGDH, SMARCA5,
ABLIM1, ZNF146, ILF3, TMEM97, ASNS, PGM2L1, KLF6, INTS6, CENPQ, TCF7L2, HHAT, MTF2, CDC6, E2F3, PANK1, ZNF331, MCM10, VSIG2, ZNF462, MLF2, TSC22D3, ZNF711, B3GNT2, ZNF566, ZNF93,
ITGA6, PHACTR2, ID2, CTDSP2, AKAP12, ENAH, FUBP1, STMN1, TFDP2, DNMT3A, DUSP12, BAMBI, KLF12, CENPF, PGAP1, QSER1, HOOK1, DMTF1, TRIM24, SGK1, AHR, DLGAP5, RFX3, NAP1L1, SLC2A3,
ADM, TOP2A, BRCA1, TNPO1, ZSCAN12, PRP4K, DCP2, HECA, TGIF2, CISD2, NFIB, TRIM16, SKP2, BBX, LMNB1, ZNF84, GDF15, DSEL, RND3, MAFB, TRIM33, MELTF, MAP4K5, HMGA2, RMI1,
ARRDC3, VCAN, BTG2, CEP170, INSL6, PIGU, LRP8, BIRC5, TRIM13, KLHL24, ID1, ZMAT3, CACHD1, BRCA2, IRS2, MDM2, SMIM29, INSIG1, UCHL1, RBAK, FKBP14, HOOK3, HDAC2, GEMIN4, HNRNPC,
ZNF253, SLC16A1, ZNF292, CDC7, EZH2, DLEC1, CDK1, VLDLR, GDAP1, PDE7A, TMEM33, IGF1R, CTSC, MBD1, DUSP4, TAF1D, NUFIP2, LUC7L3, KIF21A, RFC4, ARHGAP42, ZNF268, NELL2, PRKACB, CHD7,
NCAPG, DNA2, VRK1, FAM169A, NEDD4L, ZNF217, ADGRA3, SLC7A5, CCDC138, TAOK1, SOS1, ZEB1, EFNA2, CREB1, RBPJ, ATP11C, ZFP36L1, HSP90AA1, TNRC6B, ALCAM, ZNF33A, N4BP2, PTPN4, KDM5B, IVNS1ABP,
TGFBR1, TNC, RAB3B, BCL11A, NOL11, IL6ST, CBX5, SRSF3, SEMA6A, CEMIP2, SMC3, ZNF273, ZEB2, SYNCRIP, DICER1, METAP2, ZNF644, MARK1, FHL2, ECT2, NR2F2, RORA, RANBP2, MAP2K6, LONP1,
TP53INP1, ZNF267, FAM135A, RGS2, PHC3, ANKRD50, DENND5B, CKS2, LARP4, TTC3, KIF11, NR4A1, GINS1, AUTS2, ETS1, SMAD3, CTNNB1, SESN3, TUBA1A, TRA2B, IER3, ZNF354A
